# Marginal zone B cell, Undefined

Organism: Mus musculus
Source: CellMarker 2.0
Tissue: Undefined
Condition: normal

Marker genes (16):
- Cd180 (CD180 antigen): company (PMID )
- Cd1d1 (CD1d1 antigen): experiment (PMID 34161770)
- Cd24a (CD24a antigen): company (PMID )
- CD363: company (PMID )
- Cd5 (CD5 antigen): company (PMID )
- Cd81 (CD81 antigen): company (PMID )
- Cd9 (CD9 antigen): experiment (PMID 34161770)
- Cr2 (complement receptor 2): reported as CD21, CD35; company (PMID )
- Ebf1 (early B cell factor 1): company (PMID )
- Fcer1g (Fc receptor, IgE, high affinity I, gamma polypeptide): reported as CD23; company (PMID )
- Fcgr4 (Fc receptor, IgG, low affinity IV): company (PMID )
- Ighd (immunoglobulin heavy constant delta): reported as IgD; company (PMID )
- Igkv14-126 (immunoglobulin kappa variable 14-126): reported as IgM; company (PMID )
- Ky (kyphoscoliosis peptidase): reported as CD1; company (PMID )
- Notch 2: company (PMID )
- Scarb1 (scavenger receptor class B, member 1): reported as CD36; company (PMID )

Cell Ontology: CL:0000845
Papers: Single-cell BCR and transcriptome analysis after influenza infection reveals spatiotemporal dynamics of antigen-specific B cells. Cell reports 2021 (PMID 34161770)
